microRNA set: FGFR2
Species: Homo sapiens
Database: miEAA, miRTarBase mature

microRNAs (4):
- hsa-miR-1-3p
- hsa-miR-125b-5p
- hsa-miR-186-5p
- hsa-miR-19b-1-5p
